Set: 18410693-TableS5
Species: Homo sapiens
Database: Harmonizome dataset GeneSigDB Published Gene Signatures
Study: PMID:18410693
Link: http://genesigdb.org/genesigdb/signaturedetail.jsp?signatureId=18410693-TableS5
Set type: PubMedID
Association: gene-PubMedID associations by PubMedID of publication reporting gene signature
Measurement: association by data aggregation

Genes (89):
HDAC6, HCCS, RRP1B, PSMC1, SH3BGRL, UXT, TWSG1, MSN, ATP5PF, USP16, PDHA1, PRPS1, TMSB15B, ATRX, PRDX4, HTATSF1, ZHX2, USP9X, TCEAL4, MGAT2, C12orf75, ADGRG1, PAPOLA, HPRT1, HSPA13,
VPS26A, VAMP7, BACH1, PSMD10, TCEAL3, DOCK11, UPRT, ZCCHC24, FTSJ1, RP2, FLI1, TPD52, UBQLN2, HPS4, SLK, MCTS1, CUL4B, SPTBN1, PHB1, HMGB3, SLC9A6, PARP2, HUWE1, RBBP7, ATP6AP2,
DHX16, UBE2A, HAUS7, HSPA1A, TTC3, ARMCX1, HMGN1P26, MGAT4A, MED12, MAGEH1, CANT1, VBP1, POLA1, SAYSD1, CMTM2, LAMP2, SSR1, SH3KBP1, EIF1AX, GDE1, MORC4, NBR2, CALM1, SOD1, RNF113A,
HNRNPH2, CAPN2, CDC5L, PGK1, PRKAR2B, CMAHP, ALOX5, PLP2, SH3BP2, PHF3, UPF3B, RAG2, MAML3, IMPA2
